# decreased fecundity

Organism: Drosophila melanogaster
Source: FlyBase phenotype annotations (phenotypic class, or the anatomical structure affected)
Aspect: phenotypic class

Phenotype that is a decrease in the number of gametes produced.

Genes whose perturbation gives this phenotype (160):
- Pen: Pen<D14> (male) PMID:12019231
- RpS10b (Ribosomal protein S10b): RpS10b<1> (female) PMID:16576931
- Mkp3: Mkp3<P1> (female, germline clone) PMID:14701731
- Usp14: Usp14<f00779> (male) PMID:31974276
- HBS1: HBS1<1> (male, recessive) PMID:30824860
- jar: jar<1> (male) PMID:19005209
- Gba1b: Gba1b<KO> (female, progressive, recessive) PMID:27852774
- Gfrl: Gfrl<del> PMID:23284846
- spn-F: spn-F<1> (female)
- nsr: nsr<null> (male) PMID:21203494
- mxc: mxc<G46> (female) PMID:28306023; mxc<G43> (female) PMID:28306023
- Ilp2: Ilp2<1> PMID:20195512
- sip: sip<3> PMID:11973305; sip<1> PMID:11973305; sip<2> PMID:11973305
- csul: csul<e00797> PMID:16753561
- fs(1)se: fs(1)se<1> (female)
- Lsd-2: Lsd2<KG00149> PMID:25802149
- nAChRbeta1: nAChRβ1<R81T> (recessive) PMID:32510730
- RpL15: RpL15<unspecified> (female) PMID:11293800
- m: m<PS> (female)
- spn-A: spn-A<1> (female)
- Sirt4: Sirt4<white+1> (female) PMID:29378963
- per: per<04> (male) PMID:11854509; per<01> (male) PMID:11854509; per<01> (female, conditional) PMID:11854509
- baf: baf<gfpA13T> PMID:36842139
- Topors: Topors<f05115> (male) PMID:21900273; Topors<Z4522> (male) PMID:21900273
- bol: bol<M-introns.KO> (male) PMID:33177084; bol<intron3.KO> (male) PMID:33177084
- Ccn (Ccn): Ccn<MI03160-TG4.un> PMID:36602539
- Gasz: Gasz<KO> (recessive) PMID:31123065
- Cyp6g2: Cyp6g2<KO> PMID:38741075
- H: H<mutNLS3NES> PMID:38790181; H<WA> PMID:38790181
- tim: tim<01> (male) PMID:11854509; tim<03> (male) PMID:11854509; tim<01> (female, conditional) PMID:11854509
- Cyp40: Cyp40<KO> (male, recessive) PMID:33176138
- RpS3A: RpS3A<a.hs> (female, heat sensitive) PMID:9393444
- mod(mdg4): mod(mdg4)<neo129> (female) PMID:10790390
- Abl: Abl<l3> PMID:2118870; Abl<l2> PMID:2118870
- fs(2)R: fs(2)R<1> (female)
- Ae2: Ae2<1> (female, recessive) PMID:31071312
- M6: M6<EY07032> (female, recessive) PMID:21603606
- mir-184: mir-184<Δ> (female) PMID:19619497
- tta: tta<1> (female) PMID:8052240
- Trap1 (Trap1): Trap1<Δ4> (female) PMID:25265088
- Ubx: Ubx<130>
- db: db<1> PMID:2118870
- betaTub85D: βTub85D<432> (male) PMID:11452012; βTub85D<n> (dominant, male) PMID:11452012
- bab1: bab1<P> (female) PMID:7601303
- path: path<KG06640> (female) PMID:15843412
- puc: puc<A251.1F3> (female, germline clone) PMID:16079158
- Bx: Bx<hdp-G14-1> (female) PMID:25396431; Bx<7> (female) PMID:25396431
- Nhe2: Nhe2<null> PMID:27821494
- jhamt: jhamt<2> (female) PMID:25774983; jhamt<2> PMID:38741075
- PAPLA1: PAPLA1<1> (female) PMID:28422159; PAPLA1<2> (female) PMID:28422159
- maca: maca<null> (male limited) PMID:34181646; maca<R1> (male limited) PMID:34181646
- alphaTub84B: αTub84B<a.βTub85D> (male) PMID:9188100
- Vps13: Vps13<null> (female) PMID:32994170; Vps13<c03628> (female) PMID:32994170
- Trl: Trl<13C> (female) PMID:11713290
- Mst33A: Mst33A<KO> PMID:37149634
- Orc4: Orc4<Y162C> (female) PMID:31818869; Orc4<Y162C> (female, germline clone) PMID:31818869
- bmm: bmm<1> (male) PMID:31961851
- park: park<25> (female) PMID:21383066
- Atat: Atat<MI10200> (male) PMID:32589908; Atat<KO> (male) PMID:32589908
- EndoB: EndoB<54> (female) PMID:24401369
- dsh: dsh<1> (female) PMID:11970894
- Cep97: Cep97<Δ> (male) PMID:32589908
- pgc: pgc<Δ> (female) PMID:29198563
- qin: qin<e03728> (female) PMID:22099305
- Hsp67Bc: Hsp67Bc<0> (female) PMID:32943578
- gce: gce<2.5k> (female) PMID:21968404
- Iswi: Iswi<1> (male) PMID:26549447
- Hsl (Hormone-sensitive lipase): Hsl<1> PMID:33538247
- iPLA2-VIA (calcium-independent phospholipase A2 VIA): iPLA2-VIA<Δ23> (female) PMID:34506510; iPLA2-VIA<EY05103> (female, progressive) PMID:26001724
- Nup44A: Nup44A<Δ15> (female, recessive) PMID:21521741
- en: en<NK14> PMID:35264511
- porin: porin<Rev8> (female, recessive) PMID:20110367
- Met: Met<27> (female) PMID:21968404; Met<3> (female) PMID:1592245
- crc: crc<MI02300-GFSTF.1> (female) PMID:34919148; crc<1> (female, recessive) PMID:10924469
- cmb: cmb<KO> PMID:31391193
- Sirt6: Sirt6<bck-L2> (mated female) PMID:35233942; Sirt6<bck-L1> (mated female) PMID:35233942
- Timp: Timp<28> (female) PMID:10961449
- Brca2: Brca2<KO> (female, recessive) PMID:30207912; Brca2<KO> (male) PMID:30207912
- salto: salto<1> (male) PMID:30601696
- Tlk: Tlk<Δ40> (germline clone) PMID:14561777; Tlk<Δ14> (germline clone) PMID:14561777
- tefu: tefu<Δ11> (female, recessive) PMID:15296752
- Ilp3: Ilp3<1> PMID:20195512
- rpr (reaper): rpr<UAS.C> (female) PMID:15708981; rpr<UAS.C> (female) PMID:12176357
- vih: vih<ΔN-9> (mated female) PMID:34186008; vih<ΔN-4> (mated female) PMID:34186008
- nanos: nanos<18> (female) PMID:1423595; nanos<53> (female) PMID:1423595; nanos<BN> (female) PMID:20095054
- p53: p53<5A-1-4> (conditional) PMID:31391501
- Ubqn: Ubqn<1> (female, germline clone) PMID:30804504
- mrva: mrva<Δ33> (female) PMID:30910009
- mamo (maternal gene required for meiosis): mamo<SVA53> (female, germline clone) PMID:31799425
- Gpdh1: Gpdh1<A10> PMID:35536221
- vas: vas<PH165> (female) PMID:27572922
- MED31: MED31<1> (female, recessive) PMID:18083158
- tko: tko<25t> (female) PMID:20066047
- Sesn: Sesn<L431E> PMID:35859173
- orb2: orb2<R> (male) PMID:34473243
- vir: vir<3> (female) PMID:9502731
- Smr: Smr<BG01648> (female) PMID:23213409
- nxf2: nxf2<g2> (female) PMID:31384064; nxf2<g1> (female, recessive) PMID:31384064
- CG10984: Ankrd11<Δ> PMID:38837887
- Su(var)2-1: Su(var)2-1<ova-4> (female) PMID:30648969; Su(var)2-1<ova-1> (female) PMID:30648969
- ovo: ovo<D2> (dominant, female) PMID:2116356; ovo<M1> (female) PMID:2116356; ovo<D2> (female) PMID:9012532; 1 more
- Dark: Dark<CD4> (male, recessive) PMID:10559939; Dark<CD8> (recessive) PMID:10559939
- klar (klarsicht): klar<marb-CD4> (female) PMID:18820482
- Roc2: Roc2<KG07982> (female) PMID:18698375
- Rok: Rok<2> (female, germline clone) PMID:16887114
- CG44249: miso<null> (recessive) PMID:40169226; miso<Δ> PMID:38837887
- Msp300: Msp300<sz75> (female, germline clone) PMID:16337624
- Sply: Sply<05091> (female, recessive) PMID:12702658
- hyd (hyperplastic discs): hyd<1> PMID:7958417
- Lnk: Lnk<d07478> (female, recessive) PMID:20333234; Lnk<Del29> (female, recessive) PMID:20333234
- lola: lola<KO.O> (female) PMID:29212035
- fu: fu<58> PMID:28305630; fu<44> PMID:28305630; fu<55> PMID:28305630; 9 more
- mus204: mus204<A1> (female)
- pum: pum<02003> (female) PMID:10471709; pum<01688> (female) PMID:10471709
- Urm1: Urm1<n123> PMID:26715182
- PolZ1: PolZ1<A1> (female)
- CG12493: CG12493<G4506> (male) PMID:21300896
- Atg9: Atg9<B5> (female) PMID:31740789
- Lrrk: Lrrk<e03680> (female, progressive) PMID:17498648
- hzg: hzg<C91> (female limited) PMID:31491385; hzg<P69> (female limited) PMID:31491385
- Atg8b: Atg8b<16> PMID:33249988
- psq: psq<2403.hs> (female, heat sensitive) PMID:8674425
- Hecw: Hecw<CI> (female) PMID:34531401; Hecw<KO> (female) PMID:34531401
- mei-P26: mei-P26<fs1> (female) PMID:10924472
- Ptp61F: Ptp61F<Δ> (female) PMID:23339871
- Exd2 (Exonuclease 3'-5' domain-containing 2): Exd2<EY03872> (female, progressive) PMID:29335528
- chico: chico<1> (female) PMID:11292874
- Apl: Apl<null1> (male) PMID:29459709
- Sirt2: Sirt2<5B-2-35> (male) PMID:32589908
- piwi: piwi<1> (female, recessive) PMID:10631171
- Ilp5: Ilp5<1> PMID:20195512
- lncRNA:flam: piRNA:flam<1> (female) PMID:29444437
- hts: hts<I775fs> (female) PMID:32883702; hts<R913fs> (female) PMID:32883702
- Lmx1a: Lmx1a<Δ1> (female, recessive) PMID:29615466; Lmx1a<JF02194> (female) PMID:29615466
- Gbs-70E: Gbs-70E<del81> (female) PMID:24727027
- Phf7: Phf7<ΔN18> (male) PMID:22595675; Phf7<ΔN2> (male) PMID:22595675
- Hsc70-4: Hsc70-4<Tag:FLAG> (male) PMID:33177084
- Tre1: Tre1<sctt> (female, recessive) PMID:12242239
- Dyro: Dyro<Δ6> PMID:40891079
- MAN1: MAN1<Δ81> (female) PMID:18723885
- Adi1: Adi1<74> (female, nutrition conditional) PMID:25037729
- Bmcp: Bmcp<BG02446> (female) PMID:16387864
- tu(2)W: tu(2)W<1>
- Ndg: Ndg<1> (female) PMID:30260959; Ndg<2> (female) PMID:30260959
- Oga: Oga<del.1> (female) PMID:26957542
- Su(var)3-9: Su(var)3-9<6> (recessive) PMID:19189944
- Octbeta2R: Octβ2R<f05679> (female, recessive) PMID:25099506
- enok: enok<1> (germline clone) PMID:11231125
- Gprk2: Gprk2<06936> (female) PMID:9217001
- Panx: Panx<g1> PMID:26494711; Panx<g2> PMID:26494711
- CG14545: bbn<KO> (female) PMID:40215271
- RpS5b: RpS5b<CRISPR> (female) PMID:34495316
- srl: srl<KG08646> (female) PMID:31251895; srl<KG08646> (female) PMID:25071841
- Sk2: Sk2<KG05894> (female) PMID:14722126
- Cp110: Cp110<Δ> (male) PMID:32589908
- Hsp60C: Hsp60C<Tag:FLAG> (male) PMID:33177084; Hsp60C<KO> (male) PMID:33177084
- r: r<50f> (female)
- daed: daed<Δ2> (recessive) PMID:31123065
- acs: acs<KO> PMID:37636057
- Dnaaf4 (Dynein axonemal assembly factor 4): Dnaaf4<null> PMID:35873488

Identifier: FBcv:0006002
Synonyms: reduced fecundity
Parent terms: is a phenotype
